Organism: Homo sapiens
Source: ChEA3 tissue library, innate immunity
Content: genes co-expressed with the factor in samples of this tissue

Co-expressed genes (299):
HIVEP3, RP11-486B10.4, FBRS, FOSL1, REXO1, AGAP6, JARID2, ZBTB7A, SAMD4B, MED15, PPRC1, CNOT3, FGFRL1, UBALD1, DHX34, TRIB1, TJAP1, FIZ1, KMT2B, AL589743.1, USP36, ERF, CHERP, ATXN7L2, SCAF4,
ABC13-47488600E17.1, GSK3A, MAP2K7, OLIG2, RTN4RL2, SETD1A, SUPT6H, WIZ, GATAD2A, PPAN-P2RY11, MTATP6P1, CBARP, SLCO4A1, MBD6, ATXN2L, CCNK, KDM6B, RP11-274B21.2, MPZ, ARHGEF2, RAD23A, TIMP1, BRD4, SH3BP2, FBRSL1,
TGFB1, MAFK, MLLT6, CRTC2, HGS, CDKN2A, PRR14, CAPN15, HMGA1, DAZAP1, KCTD13, MBD1, PIM3, DUXAP9, CICP16, ZNF335, SF3B4, AL365181.1, NPIPB5, UBALD2, VPS37B, SLC43A3, BICRA, ZNF513, NTSR1,
MTND2P28, LIF, SIK3, MT-CO2, RP11-384K6.6, KLF3P1, LY6G5B, SF3A2, BMP1, MT-ND1, MECP2, RPL28, TAF1C, PHLDA2, RP11-259G18.2, RP11-206L10.2, AC009065.1, RP11-299H22.3, KMT2D, JSRP1, UBE2I, BCL7B, SYVN1, MIDN, OR7E94P,
ADGRE2, ADGRB1, LOXHD1, SPDYE6, PPP2R2D, FAM157A, MEF2D, FAM193A, FBXL13, HNRNPA1P68, BRPF1, ZNF598, CDC42EP3, ARAP3, TMEM88, ITGA5, FOXP4, RP11-96J15.1, SRCAP, ADGB, SPDYE5, OTUD4, SP2, TBKBP1, CTD-2369P2.12,
SYF2P2, FBXO46, PRAME, RP11-1007J8.1, AC021876.4, KCND1, GP6, NBEAL1, ZNF697, DDA1, PVRIG2P, ISL2, TRIM56, CCDC174, NPLOC4, ADRM1, CLK2, AMPD3, GMEB2, TNFSF14, RP11-274B21.4, RUNX1, POM121, DTX2P1, EMD,
RP11-792A8.1, STK10, NACC1, MMP19, TMEM158, ADNP2, FKRP, NFKBIB, NXF3, TAF1D, SERTAD2, IRGQ, RP11-456P18.2, STX1A, PLAGL2, AC004980.7, CDK11A, C1orf159, PTP4A3, IER3, MAP2K3, SERPINB2, YBX3, CFAP58, EWSR1,
PPIF, AC006116.20, CIC, RP3-342P20.2, HSF1, SRF, PMS2P3, SNAPC4, ANKLE2, WASH7P, R3HDM4, SPDYE16, SUMO2P17, ZNF202, YRDC, PRR22, PRCC, FMNL3, OR7E38P, BTBD19, SPATA2, ZBTB12BP, ZNF646, ZNF865, ZFYVE28,
RPRD1B, BRD2, SETD1B, ZNF787, E2F4, CTDP1, RABGEF1, SRRM5, OTUD5, WHRN, PLK3, ELL, RTEL1-TNFRSF6B, CDKN2B, SACK1H, ATG4B, LCP2, N4BP3, EGR1, DESI1, ARHGDIA, PPARD, RPF2, HNRNPH1P1, DCAF8L2,
AC141586.5, SNX9, BCL6, RP11-291L22.9, RBM22, AREG, MCTP2, ANKRD18DP, FBXL19, TGIF1, MT-ATP6, USP12, SLC7A1, SEMA3F, TMEM214, AKIRIN2, CACTIN, DNAJB5, SRRT, RP11-392A14.9, ATF4, OPA3, CLASRP, SYNJ2, BAG3,
AP3D1, LPAR2, C22orf42, PHRF1, AC073135.3, PER2, EP400, FRG2FP, MGRN1, BRPF3, MGAM, RP1-315G1.1, CRLF1, GTF2IP20, ZC3H12A, RFX1, SLC9A8, NFATC1, TAF10, MTCO1P28, PHLDB1, MAFG, IRF5P1, CDK16, PTPN23,
TRERF1, SMG9, PNPLA7, IRAK2, PTX4, RP11-465B22.3, EFHD2, DVL1, IL6R, TSNARE1, SFSWAP, ZNF668, POLR2J3, S1PR3, PNP, TICAM1, WT1, RPS17, INO80B, ZNF746, RPL27, MED12, TMEM39A, RP11-274B21.3

Transcription factor: DOT1L (DOT1 like histone lysine methyltransferase)
